Set: TG(16:1(9Z)/18:3(9Z,12Z,15Z)/18:3(9Z,12Z,15Z))
Species: Homo sapiens
Database: Harmonizome dataset HMDB Metabolites of Enzymes
Link: http://www.hmdb.ca/metabolites/HMDB48934
Set type: metabolite
Association: protein-metabolite associations by manual literature curation
Measurement: association by literature curation

Genes (34):
APOA1, APOA4, APOA5, APOB, APOC3, APOE, CD36, CEL, CES1, CETP, CPT1A, CPT1B, CPT2, DGAT1, DGAT2, LIPA, LIPC, LIPE, LIPF, LIPG, LPL, MGLL, MOGAT1, MOGAT2, MOGAT3,
MTTP, P4HB, PLB1, PNLIP, PNLIPRP1, PNLIPRP2, PNPLA3, PNPLA4, SLC27A1
